Egr2 (early growth response 2) (part 4 of 4)
Mus musculus, UniBind robust binding sites

Method: ChIP-seq peaks with a well-placed motif match, within 1000 bases of a transcription start site; from most of the collection's experiments

Genes with a site, most supported first, continued:
Bud13, Rexo2, Gm5617, Rbm7, Pts, Gm47077, Sdhd, Timm8b, Ppp2r1b, Sik2, Arhgap20, Gm6980, Zc3h12c, Poglut3, Npat, Atm, Tnfaip8l3, Skic8, Ube2q2, Fbxo22, Tspan3, Hmg20a, Peak1, Snx33, Imp3,
Ptpn9, Prmt2ip, Ubl7, ENSMUSG00000097604, Islr2, 1600029O15Rik, Adpgk, Bbs4, Hexa, Larp6, Tle3, Itga11, Cln6, ENSMUSG00000094201, 2300009A05Rik, Gm16759, Aagab, Iqch, Dis3l, Rab11a, Hacd3, Dpp8, Pdcd7, Mtfmt, Pif1,
Rbpms2, Oaz2, Zfp609, Ppib, Dapk2, Rab8b, Rora, ENSMUSG00000086648, Bnip2, Gm28731, Gtf2a2, Rnf111, Mindy2, Gm10642, Tcf12, Zfp280d, Gm27253, Rfx7, 4930509E16Rik, Nedd4, Gm44503, Dnaaf4, Pigb, Pigbos1, Rab27a,
Gm27186, Atosa, Myo5a, Lysmd2, Lrrc1, ENSMUSG00000099094, Gclc, Fbxo9, Cilk1, ENSMUSG00000065037, C920006O11Rik, Cgas, Eef1a1, Senp6, Myo6, Irak1bp1, Elovl4, Ibtk, ENSMUSG00000103715, Tpbg, Me1, A330041J22Rik, Nt5e, Syncrip, 9430037G07Rik,
Bcl2a1d, Gm37560, 9330159M07Rik, Gm26611, Tmed3, Plscr1, Plod2, B430319G15Rik, Dipk2a, Chst2, Gm37805, U2surp, Gm28424, Atr, 1700065D16Rik, Atp1b3, Rasa2, Slc25a36, Copb2, ENSMUSG00000051074, Nck1, Pccb, Msl2, Ephb1, Cep63,
Anapc13, Amotl2, Ryk, Rab6b, Cdv3, Uba5, Acad11, Dnajc13, Gm37563, Mrpl3, Aste1, Nek11, Poc1a, Rpl29, Acy1, Manf, ENSMUSG00000090207, Dock3, ENSMUSG00000092963, Tmem115, Nprl2, Cyb561d2, Rassf1, ENSMUSG00000102300, Ifrd2,
Gm16343, Sema3f, Mon1a, Camkv, Gm37974, Ip6k1, 4930535L15Rik, Gmppb, Rnf123, Apeh, Dag1, Usp4, Impdh2, Ndufaf3, ENSMUSG00000103103, Mir191, Dalrd3, Wdr6, P4htm, Arih2, Slc25a20, Pfkfb4, Gm38004, ENSMUSG00000025646, Map4,
Smarcc1, Mir6236, Scap, Ptpn23, Setd2, Nbeal2, Ccdc12, Cripto, Fbxl2, 4930520O04Rik, Crtap, Dync1li1, Osbpl10, Azi2, Golga4, Gm16295, Myd88, Xylb, Exog, 4930516B21Rik, Gorasp1, Ttc21a, Gm47043, Gm49427, Slc25a38,
Rpsa, Eif1b, D830035M03Rik, Rpl14, Ctnnb1, Sec22c, Ss18l2, Nktr, Zbtb47, ENSMUSG00000097820, Abhd5, Tcaim, 1110059G10Rik, Kif15, Tmem42, Gm9856, Gm49323, Exosc7, Zdhhc3, Tmem158, Lars2, Flicr, Plp2, Pim2, Hdac6,
Suv39h1, Gm6787, Wdr13, Tbc1d25, Lancl3, Mid1ip1, Bcor, AA414768, 5730405O15Rik, Slc9a7, Ndufb11, Rbm10, Uba1, Cdk16, Araf, Uxt, A230072C01Rik, Pgrmc1, Septin6, Nkap, Cul4b, C1galt1c1, Stag2, Gm37564, Apln,
Bcorl1, Aifm1, Firre, Stk26, Rap2c, Mbnl3, Rtl8a, Rtl8b, Ints6l, Mmgt1, Slc9a6, Atp11c, Tmem185a, Mtm1, Mtmr1, Cd99l2, Hmgb3, Haus7, Pnck, Bcap31, Abcd1, Idh3g, Ssr4, Arhgap4, Hcfc1,
Irak1, Mir718, Mir5132, Mecp2, Flna, Tafazzin, Dnase1l1, Gdi1, Fam50a, Plxna3, ENSMUSG00000015290, Slc10a3, Dkc1, Prkx, Pola1, Zfx, Klhl15, Fam90a1b, Apoo, Amer1, Las1l, Eda2r, Ar, Stard8, Pja1,
Snx12, Med12, Zmym3, Nono, Taf1, Cxcr3, Chic1, Xist, Jpx, ENSMUSG00000099189, Uprt, Magee1, Fgf16, Atrx, Pgk1, Itm2a, Chmp1b2, Tent5d, Brwd3, 2810403D21Rik, Diaph2, Cstf2, Cenpi, Timm8a1, Zmat1,
Bhlhb9, BC065397, Zcchc18, Fam199x, Rnf128, Dnaaf6, Nup62cl, Tsc22d3, Mid2, Ammecr1, Alg13, Amot, Vcf2, Apex2, Tsr2, Huwe1, Hsd17b10, Rragb, Acot9, Prdx4, Sms, Eif1ax, Bclaf3, Sh3kbp1, Syap1,
Ctps2, Ap1s2, Zrsr2, Siah1b, Fancb, Mospd2, Ofd1, Trappc2, Prps2, Msl3, Sntg1, Adhfe1, ENSMUSG00000079671, Cops5, Rdh10, Tmem70, Jph1, Paqr8, 6720483E21Rik, Tram2, Spata31e2, Rab23, Ptpn18, ENSMUSG00000100280, Cnnm4,
Ankrd23, Gm18828, Mgat4a, ENSMUSG00000102650, Cracdl, Gm3617, Gm16894, Il1rl2, Il18r1, ENSMUSG00000101395, Gm31812, Asnsd1, Gm28551, Asdurf, Dnah7a, Ccdc150, Gm36955, Orc2, Gm15834, Gm20257, Gm37737, Sumo1, Nop58, Ica1l, Cyp20a1,
Raph1, Nrp2, Pikfyve, Gm28818, Mreg, ENSMUSG00000094050, Tmem169, Pecr, Rpl37a, Tns1, Rufy4, Gm37931, Ttll4, Gm28294, Obsl1, Inha, Slc4a3, Rhbdd1, Trip12, Fbxo36, Psmd1, Armc9, ENSMUSG00000087538, Eif4e2, Ugt1a1,
Gm38130, Hes6, Per2, Pdcd1, Rnf152, Gm17634, Tfcp2l1, Ptpn4, Zranb3, R3hdm1, Srgap2, Slc45a3, Gm29103, Lax1, Lgr6, Arl8a, Gm26979, Lhx9, Aspm, Brinp3, Ptgs2, Ptgs2os, 1700025G04Rik, Colgalt2, Rnasel,
Glul, Teddm2, Mir8114, A830008E24Rik, Axdnd1, 4930523C07Rik, ENSMUSG00000104111, Gm22489, Gm22357, Gm50452, Snord78, Gm23212, Prdx6, Dnm3, ENSMUSG00000066752, Ccdc181, Uck2, ENSMUSG00000102909, Dusp12, Gm26620, Ndufs2, B4galt3, Ufc1, Cd244a, Cfap45,
Drc8, Gm37267, Enah, ENSMUSG00000102234, Susd4, Tlr5, Disp1, Hlx, Iars2, Gm37785, Tatdn3, Nsl1, Ints7, Dtl, Gm10516, Gm37055, Kcnh1, Irf6, Traf3ip3, Plxna2, Esr1, Cnksr3, B430219N15Rik, Utrn, Hivep2,
Perp, Gm48546, ENSMUSG00000110958, Tbpl1, LOC139637970, Gm9767, Tmem200a, Hey2, Hdac2, ENSMUSG00000046463, Cd164, Cd24a, Asf1a, Tbc1d32, Hsf2, 4930467K11Rik, LOC100504180, Mcu, ENSMUSG00000071280, Chst3, Vsir, Gm28447, Tysnd1, Rufy2, Nrbf2,
Egr2, Cisd1, Rab36, Lss, Col18a1, Cfap410, Aire, Pwp2, ENSMUSG00000112623, Hcn2, Misp, Prtn3, ENSMUSG00000095615, Gm15122, Adamtsl5, ENSMUSG00000084658, Btbd2, Oaz1, Sppl2b, Lsm7, Tmprss9, Zbtb7a, Tjp3, Gipc3, Dohh,
Smim44, Ncln, Gm47697, Ankrd24, Gm10778, BC024063, AU041133, Appl2, Nuak1, Gm47962, Polr3b, ENSMUSG00000097309, Rfx4, Fhl4, Tmem263, Cry1, Abtb3, Pwp1, Slc17a8, Ntn4, Usp44, ENSMUSG00000087798, Fgd6, Vezt, Gm49628,
Nr2c1, Ndufa12, 5730420D15Rik, Nudt4, Atp2b1, Poc1b, Galnt4, Gm48768, ENSMUSG00000112082, Gm34983, Gm18409, Cep290, Tmtc3, Rlig1, E2f7, Thap2, Lgr5, Cct2, ENSMUSG00000112458, Gm48875, Sros1, Ppm1h, Mir8104, Mir546, Marchf9,
Arhgef25, Mars1, Stat6, Zbtb39, Stat2, Il23a, Gm23241, Rps26, Ikzf4, Gm26876, Cd63, Bloc1s1, ENSMUSG00000081208, Sfi1, Eif4enif1, Patz1, Rnf215, Sf3a1, Ccdc157, Castor1, Osm, Ccdc117, Dbnl, Ykt6, Gm11969,
1700042O10Rik, Fbxo48, Eldr, Cep68, Wdpcp, Mdh1, Otx1, Ahsa2, 1700030C12Rik, Gm47279, ENSMUSG00000055010, Bcl11a, Ccdc88a, Eml6, Chac2, Nprl3, 4930403D09Rik, Ublcp1, Garin3, Trim7, Irgm1, Mrnip, Gm39822, Ppp2ca, ENSMUSG00000093006,
Skp1, Slc22a21, Hint1, Tnip1, Slc36a1os, Zfp692, Sh3bp5l, Zfp672, Trim17, Trim11, 2310058D17Rik, Zfp867, Zkscan17, 4933439C10Rik, Mprip, Tom1l2, Drc3, Map2k3, Grap, Pigl, Dnah9, Gm12296, Myh10, Ctc1, Snord118,
9130213A22Rik, Atp1b2, Senp3, Tnfsf13os, Tnfsfm13, Tnfsf12, Spem3, Tmem256, Pimreg, Xaf1, Ube2g1, Gm6733, Tax1bp3, Emc6, Pafah1b1, Dph1, Mir22, Vps53, Ankrd13b, Gm10392, Sez6, Phf12, Mir7653, Rpl23a, ENSMUSG00000065676,
Proca1, Supt6, Sdf2, Bltp2, Atad5, ENSMUSG00000064856, Ap2b1, Ccl3, Dusp14, Tada2a, Lhx1, Lhx1os, Znhit3, Ca4, Usp32, Appbp2, Appbp2os, Bcas3, Rad51c, Tex14, ENSMUSG00000084796, Dynll2, Msi2, C030037D09Rik, Coil,
Nme2, Nme1, Nme1-nme2, Ankrd40, Cacna1g, Acsf2, Lrrc59, Samd14, B4galnt2, Hoxb8, Mir10a, Skap1, ENSMUSG00000075586, Tbx21, Gm11572, Mllt6, B230217C12Rik, Stac2, Fbxl20, Cdk12, Neurod2, Ormdl3, Gjd3, Kat2a, Ghdc,
Stat5b, Mlx, Plekhh3, Vps25, Aarsd1, Meioc, Plcd3, Acbd4, Hexim1, Arhgap27, ENSMUSG00000085733, Ace, Smarcd2, Psmd12, Axin2, Rgs9, Amz2, Abca8b, Abca5, Dnai2, Cd300a, Cd300lb, ENSMUSG00000085072, Slc16a5, Llgl2,
Unk, Galr2, Rnf157, Ubald2, Mgat5b, Snhg20, ENSMUSG00000088529, Mir6516, Gm34418, ENSMUSG00000087486, Cbx4, Mrpl12, Cd7, Cybc1, Mir7236, Rab10os, Gm26520, Asxl2, 1110002L01Rik, Dnmt3aos, Efr3b, Dnajc27, Fkbp1b, Rdh14, Ddx1,
Nbas, Trib2, ENSMUSG00000097580, Nol10, ENSMUSG00000114024, Odc1, Asap2, Ywhaq, Gm4419, Rnaseh1, Eipr1, Alkal2, Sh3yl1, Acp1, Dld, Pik3cg, ENSMUSG00000112171, Nampt, Dock4, Zfp277, Stxbp6, Coch, Nubpl, Arhgap5, ENSMUSG00000064663,
1700031P21Rik, ENSMUSG00000096214, ENSMUSG00000096206, Ppp2r3c, Prorp, Gemin2, Gm22973, Mia2, Atl1, Map4k5, D830013O20Rik, ENSMUSG00000087700, Syt16, ENSMUSG00000112545, Gm47766, Dcaf5, ENSMUSG00000113776, Mlh3, Flvcr2, Ift43, Cipc, Tmem63c, Tmed8, Samd15, Tshr,
Cep128, Gtf2a1, Gm47196, Trip11, ENSMUSG00000093579, Otub2, Gm16084, Evl, Gm48048, Yy1, Gm34220, Mir345, Ankrd9, Gm48248, Akt1, Gm47474, Jag2, Vipr2, ENSMUSG00000093765, Gm48079, Sp8, 2810429I04Rik, Gm35413, ENSMUSG00000114097, Actn2,
Edaradd, Gm47884, Inhba, Stard3nl, Gm42683, ENSMUSG00000105014, H2ac15, H2bc15, ENSMUSG00000105580, H2bc22, H2ac22, ENSMUSG00000106281, H2bc12, H2ac12, ENSMUSG00000104608, H2bc11, H2ac11, ENSMUSG00000105433, ENSMUSG00000081717, H2bc7, H2ac7, ENSMUSG00000105924, H4c4, H2bc6, H1f4,
ENSMUSG00000080741, H1f2, H2bc3, H2ac5-ps, H4c1, Sox4, Foxc1, Nqo2, ENSMUSG00000114708, Ly86, ENSMUSG00000114665, ENSMUSG00000114828, Eef1e1, ENSMUSG00000100071, Hivep1, Mcur1, Rnf182, Gm33195, Gmpr, Rbm24, Cap2, ENSMUSG00000114752, ENSMUSG00000089131, Card19, Fgd3,
Gm6554, Sema4d, Auh, Drd1, Sfxn1, Uimc1, Rab24, Mxd3, Ddx46, Hnrnpk, Rmi1, Slc28a3, Cdc14b, ENSMUSG00000110393, Uqcrb, Ramacl, Clptm1l, Glrx, Mef2c, Tent2, Jmy, Scamp1, Zbed3, Aggf1, F2rl2,
Gm47577, ENSMUSG00000089488, ENSMUSG00000097828, Map1b, Gm26559, Bdp1, Gtf2h2, Kdg4, Rgs7bp, Rnf180, Smim15, Elovl7, Mier3, Setd9-ps, Ndufs4, Hmgcs1, Oxsm, Gm47794, Ngly1, Gm48163, Rtraf, Usp54, ENSMUSG00000099966, Pofut4, Zswim8,
Ndst2, Comtd1, A430057M04Rik, Polr3a, Gm26660, Gm47920, Mir3075, Appl1, Uqcc5, Eaf1, Mettl6, ENSMUSG00000097794, Slc18a3, Arhgap22, Gmfb, Wdhd1, Socs4, Gm49150, Gm49189, Lgals3, Ktn1, ENSMUSG00000087756, Ttc5, Arhgef40, Mmp14,
Ajuba, Psmb5, Mir686, 1700123O20Rik, Thtpa, Cpne6, Rec8, Sdr39u1, Pspc1, Gjb2, Cdadc1, Tnfrsf19, Gm37820, Neil2, Xkr6, Pinx1, Kif13b, Gm48449, Elp3, Dpysl2, Gm5464, ENSMUSG00000114621, 9930012K11Rik, Lgi3, Reep4,
Itm2b, Gpalpp1, Nufip1, Serp2, Gm49002, Dnajc15, Tnfsf11, Vwa8, Klf5, ENSMUSG00000054391, Obi1, Spry2, Gpc5, Sox21, Sox21os1, Dnajc3, Mbnl2, Ttc33, ENSMUSG00000087532, Nup155, ENSMUSG00000115151, Npr3, Gm5144, Ank, Ankrd33b,
Cct5, Atpsckmt, Rida, Pop1, Rrm2b, ENSMUSG00000115249, Ubr5, Gm49312, Gm49254, Kcnv1, Derl1, Gm15943, Rnf139, Gm49356, Mtss1, Cyrib, Phf20l1, St3gal1, ENSMUSG00000099034, Mafa, Zc3h3, Gsdmd, Ccdc166, Sack1h, Iqank1,
ENSMUSG00000115332, Parp10, Exosc4, Sharpin, Maf1, Scrt1, Gpt, Lrrc24, Gm22107, Gm49490, Rac2, Mir6956, Eif3l, Polr2f, 1700088E04Rik, Gm10863, Csnk1e, Kdelr3, Gm16575, Dnal4, Tab1, Mgat3, Enthd1, Rangap1, Gm49503,
Nfam1, Bik, Celsr1, Gramd4, Zbed4, Mapk11, Dennd6b, Cpne8, Cntn1, Yaf2, Gm49169, Arid2, Zfp641, Gm49437, ENSMUSG00000116506, Rhebl1, Kcnh3, Gm49478, Nckap5l, Gm25897, Lima1, Gm49494, Galnt6, Acvr1b, Atg101,
Prr13, Naa60, Gm20695, ENSMUSG00000080485, ENSMUSG00000083579, Tfap4, Dnaja3, Mgrn1, Sec14l5, ENSMUSG00000087168, Usp7, Ciita, Prm3, Zc3h7a, Rsl1d1, 2610020C07Rik, Cpped1, Bfar, Pphln1-ps1, Myh11, Snai2, Spidr, Spag6l, Ube2l3, Crkl,
P2rx6, Lrrc74b, Smpd4, Ephb3, Gm16863, Rfc4, ENSMUSG00000116733, Bcl6, Gm37419, Pigx, Cep19, Rnf168, Tfrc, Zfp148, 1700007L15Rik, Pdia5, Slc49a4, Golgb1, Gm49599, Polq, Lrrc58, Cox17, ENSMUSG00000095464, Adprh, ENSMUSG00000097576,
Poglut1, Igsf11, Cd200r1, Cd200, Morc1, Nxpe3, Pcnp, Trmt10c, Tfg, Tmem45a, Gm15839, ENSMUSG00000097896, Filip1l, Nsun3, 4930453N24Rik, Chmp2b, Nrip1, Gm45029, A930006K02Rik, Gm49626, Gm49625, ENSMUSG00000087190, Smim11, Hlcs, Vps26c,
Mx2, Tulp4, Rnaset2a, Gm49673, Cep43, Prr18, T, Phf10, Dll1, Tbp, Prdm9, Zfp160, Zfp677, Zfp52, 9330136K24Rik, Zfp948, Zfp983, ENSMUSG00000117070, ENSMUSG00000098164, Zfp945, Zfp13, Mmp25, Prss41, ENSMUSG00000085185, Ntn3,
E4f1, Mlst8, Traf7, Snord60, Rab26os, Nherf2, Zfp598, Syngr3, Meiob, Mrps34, Eme2, Tsr3, Gnptg, Baiap3, Ciao3, Fbxl16, Mettl26, Luc7l, Atp6v0e, Mir3083, Gm50295, Brpf3, Gm49864, Kctd20, ENSMUSG00000117080,
Gm50017, Zfand3, Gm50019, Tmprss3, Ubash3a, Gm49999, Hsf2bp, Rrp1b, Wiz, H2-Q5, H2-T13, ENSMUSG00000092366, Pla2g7, Slc25a27, Cyp39a1, Aars2, Lrrc73, Abcc10, Rrp36, Cnpy3, Trerf1, Frs3, Nfya, Oard1, Sgo1,
Chaf1a, Plin5, Dpp9, Znrf4, Micos13, Gtf2f1, ENSMUSG00000109739, Slc25a23, Gm17133, Txndc2, Ralbp1, Arhgap28, ENSMUSG00000097282, Lpin2, Yipf4, Atl2, Pkdcc, Kcng3, Thada, Lrpprc, Six3, Gm28528, Srbd1, Mcfd2, Msh2,
Fbxo11, Ccny, Riok3, Ankrd29, Taf4b, Kctd1, Fhod3, ENSMUSG00000054745, Bin1, ENSMUSG00000097413, Ndufa2, Ik, Pcdhgc3, Pcdh1, Gnpda1, Ndfip1, Tcerg1, Gm38337, Fem1c, Dmxl1, Snx2, Gm19466, Spmip10, Lmnb1, Smim3,
Dctn4, Rps14, Ppargc1b, Arhgef37, Pcyox1l, Ablim3, Piezo2, Onecut2, Atp8b1, Gm22567, ENSMUSG00000097907, Mppe1, Spire1, Rab27b, Elac1, Cxxc1, Gm23301, Gm20544, Ier3ip1, ENSMUSG00000117732, Pias2, ENSMUSG00000073532, F830208F22Rik, Cyb5a, 1810055G02Rik,
Gm36608, ENSMUSG00000024869, Gm16312, Nudt8, 4833408A19Rik, Grk2, Rbm14, Gm21992, Mrpl11, Slc29a2, Brms1, Tmem151a, Kat5, Fam89b, Gm37376, Syvn1, Ccdc88b, Rcor2, Spindoc, ENSMUSG00000099923, Gm25855, Gm25894, ENSMUSG00000108414, Ints5, B3gat3,
Eef1g, Scgb1a1, Incenp, ENSMUSG00000118100, Gm50324, Gm50346, Fads2, Fads1, Dagla, Tmem216, Tmem109, Prpf19, Patl1, Osbp, Gna14, Vps13a, ENSMUSG00000046388, Foxb2, Gda, Rfx3, Ak3, Insl6, Sgms1os1, Papss2, Lipo3,
ENSMUSG00000118513, Pank1, Gm47735, Slc35g1, Pdlim1, Sorbs1, Frat1, Rrp12, Pgam1, Ankrd2, Marveld1, Entpd7, Chuk, Scd4, Hif1an, ENSMUSG00000117848, Gbf1, Mir146b, Actr1a, Trim8, Borcs7, Calhm2, Slk, Cfap58, Eno4,
Slc18a2, Gm29261, Eif3a, Meig1, Fam107b, Atp5f1c, Kin, Sfmbt2, Gm13261, Gm13293, ENSMUSG00000080801, Rsu1, Gm13270, Commd3, 4930426L09Rik, Pip4k2a, Otud1, Psd4, Dpp7, Entpd2, Rabl6, Ubac1, Snapc4, Cacfd1, Gm13381,
Ttf1, Slc27a4, ENSMUSG00000039798, Endog, Dolpp1, 1700001O22Rik, Qrfp, Pomt1, ENSMUSG00000086216, Dnm1, Naif1, 6330409D20Rik, Stxbp1, ENSMUSG00000085397, Niban2, Gm13523, Slc2a8, Gm13448, Gsn, Glt6d2, Ggta1, ENSMUSG00000087187, Tnfaip6, Fmnl2, Tank,
Fastkd1, Ppig, Klhl23, Tlk1, Dync1i2, Cdca7, Chrna1os, Hoxd3, Prkra, Itga4, ENSMUSG00000097187, C1qtnf4, Pacsin3, Phf21a, Cd82, Accs, Gm10801, Gm10800, Slc1a2, Cd44, Nat10, Fbxo3, 4931422A03Rik, Pax6os1, Slc12a6,
ENSMUSG00000096764, Fam98b, Ccdc32, Rhov, Ndufaf1, Rtf1, Ehd4, Stard9, Gm14978, Golm2, Gm14019, Spg11, Trim69, Sord, Gatm, Slc30a4, Cops2, Ncaph, Itpripl1, Stard7, ENSMUSG00000103957, Adra2b, Gm52974, Anapc1, Sirpa,
Nop56, Vps16, Pced1a, Mrps26, 4930473A02Rik, ENSMUSG00000087405, Cenpb, Slc23a2, Gm14051, Gpcpd1, ENSMUSG00000098578, Jag1, Snrpb2, Crnkl1, Cfap61, Nxt1, Napb, Apmap, Gins1, Ninl, Fkbp1a, ENSMUSG00000087433, Rspo4, Scrt2, Tpx2,
Mylk2, ENSMUSG00000079000, Snta1, Actl10, 2310005A03Rik, Trpc4ap, Mmp24, Nfs1, Romo1, Epb41l1, Aar2, Myl9, Bpi, Snhg17, Ralgapb, Gm826, Mafb, Gm45447, Srsf6, Fitm2, ENSMUSG00000053353, Sys1, Gm14302, Gm20458, Zmynd8,
ENSMUSG00000093063, Arfgef2, ENSMUSG00000085914, Gm20431, Peds1, Nfatc2, Zfp217, Aurka, Cstf1, Vapb, Gnasas1, ENSMUSG00000098342, ENSMUSG00000098535, Atp5f1e, Prelid3b, Hrh3, Slco4a1, Ythdf1, Abhd16b, Tpd52l2, Mir7006, Hey1, Tpd52, Pag1, Gm43672,
Eif5a2, 1700112D23Rik, Acad9, Zfp267, Bbs7, Intu, Gm38200, ENSMUSG00000065070, Gm37170, Gm20402, Gm20750, Lhfpl6, Gm42901, Nhlrc3, Proser1, Ufm1, Smad9, Wwtr1, Tsc22d2, Slc33a1, Gm26850, Mlf1, Rarres1, Schip1, ENSMUSG00000102677,
Gm35584, 1110032F04Rik, Gm17641, Map9, Tlr2, Rps3a1, Gm37933, Cd1d1, Arhgef11, ENSMUSG00000093230, Nes, Rhbg, Cct3, Tsacc, Mex3a, Ubqln4, Lamtor2, Entrep3, ENSMUSG00000086718, Slc39a1, Snapin, S100a6, S100a10, Rorc, Gm38411,
Lysmd1, Scnm1, Sema6c, Mindy1, Gm4349, Gm42743, H3c13, H2bc18, ENSMUSG00000064796, Terc, Lix1l, Rbm8a, 6330549D23Rik, Pias3, Bcl9, Fmo5, Gm5544, Gm42819, Wars2, Tbx15, Gm42939, Lamtor5, Atxn7l2, Sypl2, ENSMUSG00000105961,
Psma5, ENSMUSG00000085102, Sort1, Gm12523, Psrc1, Gm12522, Prpf38b, Rnpc3, Dph5, A930005H10Rik, Gm26358, Rwdd3, ENSMUSG00000057359, Mir760, ENSMUSG00000105057, Pde5a, Arln, 4933405D12Rik, Synpo2, Ap1ar, Gm43653, Pla2g12a, Casp6, Mcub, Gm42873,
Cxxc4, Mir1895, ENSMUSG00000097911, Bdh2, Trmt10a, Mttp, Adh5, Stpg2, Gbp3, Pkn2, 9530052C20Rik, Gm43646, Sh3glb1, Ddah1, Rpf1, Gm24494, Lrriq3, Fpgt, Ptger3, Lrrc40, Gm43362, Lyn, ENSMUSG00000086052, Trp53inp1, Ripk2,
Parail, Faxc, Manea, Srsf12, Rigi, B4galt1, Enho, Gm12406, Il11ra1, Ccl27a, Hint2, Glipr2, Clta, Slc25a51, Erp44, Invs, Tmem245, Ptpn3, Pakap, Ptgr1, Dnajc25, ENSMUSG00000092345, Slc31a2, Bspry, Akna,
Whrn, Dmac1, Snapc3, Haus6, Dmrta1, Gm12668, Ift74, 0610025J13Rik, Ak4, Gm54246, Acot11, Ssbp3, Yipf1, Glis1, ENSMUSG00000092723, Zyg11a, Kti12, Gm12830, Lurap1, Gm12951, Prdx1, ENSMUSG00000086890, Rps8, Gm26330, Snord55,
ENSMUSG00000094405, St3gal3, Frg2f1, Rlf, Gm55994, Macf1, Gnl2, Dnali1, Snip1, 5730409E04Rik, Dlgap3, Hdac1, Txlna, Tmem39b, Khdrbs1, Nkain1, ENSMUSG00000070717, Rcc1, Phactr4, Xkr8, Smpdl3b, Gpr3, Zdhhc18, Lin28a, Gm13061,
Ubxn11, Pafah2, Aunip, Rsrp1, Mir700, Stpg1, Nipal3, Ifnlr1, E2f2, Luzp1, Zbtb40, Kif17, Pla2g2e, Necap2, Agmat, Tnfrsf8, Plod1, Mad2l2, Pgd, Lzic, Nmnat1, Spsb1, Eno1, Rere, Gm26036,
Mrpl20, Ube2j2, Agrn, AW011738, Plekhn1, Elapor2, Gm15734, Hgf, Ptpn12, Fgl2, Fam185a, Ccdc146, Pus7, Rint1, ENSMUSG00000086769, Slc4a2, Chpf2, Smarcd3, ENSMUSG00000105422, Paxip1, Insig1, Gm26608, Rbm33, Nom1, Dnajb6,
ENSMUSG00000053121, Garem2, Cenpa, Cgref1, Slc30a3, Mpv17, Ift172, Fndc4, Gpn1, ENSMUSG00000107142, Slc4a1ap, Supt7l, Ywhah, Ctbp1, Nsd2, Zfyve28, Cfap99, Gm43458, Slc75a1, Rgs12, Tada2b, Cfap184, Bloc1s4, Gm43701, Man2b2,
Ppp2r2c, Wfs1, Crmp1, Stx18, Fbxl5, Gm43182, Tapt1, Gm42984, Lcorl, ENSMUSG00000029089, Pi4k2b, Gm40304, Pcdh7, 4932441J04Rik, ENSMUSG00000097640, ENSMUSG00000106205, Pds5a, 1700126H18Rik, ENSMUSG00000093129, Guf1, ENSMUSG00000107291, Ociad2, Gsx2, Pdgfra, ENSMUSG00000107232,
Rufy3, Cox18, Cxcl2, Naaa, Art3, Scarb2, Stbd1, Mrpl1, Gm17092, Abraxas1, Gm43514, Gbp9, Gbp8, Gbp4, Zfp326, Barhl2, Gm26872, Zfp644, Gm28039, Slc49a3, Pcgf3, ENSMUSG00000106028, Crlf2, A430073D23Rik, Ep400,
Gm15559, Svop, Usp30, Myo1h, Mmab, Mvk, Fam222a, Trpv4, Ankrd13a, 4930515G01Rik, Sppl3, Gm13827, Rplp0, Rfc5, ENSMUSG00000086075, Oas3, Gm43069, Ptpn11, Rpl6, Gm26205, Anapc7, P2rx4, Rnf34, A930024E05Rik, Arl6ip4,
Atp6v0a2, Rflna, Gm42838, Aacs, Gm42952, Mrps17, Chchd2, Nupr2, Castor2, Gm15627, Gtf2ird1, Gm42882, Mir7228, Eif4h, Gm43372, Vgf, Serpine1, ENSMUSG00000106190, Ufsp1, Mir8116, ENSMUSG00000106237, Irs3, Zfp68, Gm42815, Chlsn,
Ints1, Mad1l1, Grifin, Ttyh3, Iqce, Gm43378, Fam220a, Smim10l3, Usp42, ENSMUSG00000097287, Tecpr1, Gm43267, Smurf1, Rnf6, Cdk8, Rasl11a, Gtf3a, Lnx2, Polr1d, Gm15409, ENSMUSG00000108207, Gm42642, Casd1, Ppp1r9a, Sem1,
Asns, Samtor, Mdfic, Met, St7, ENSMUSG00000098525, ENSMUSG00000098567, ENSMUSG00000098874, Wnt2, Ing3, Arf5, LOC118567373, Hilpda, Flnc, Strip2, Smkr-ps, Zc3hc1, Akr1b7, Mtpn, Zc3hav1l, Ift56, Zfp282, ENSMUSG00000092928, Zfp467, Gimap9,
Ccdc126, Fam221a, Osbpl3, Nfe2l3, Hoxa3, Gm28308, Hoxa9, Mir196b, Hoxa10, ENSMUSG00000098683, ENSMUSG00000099248, ENSMUSG00000099270, Tax1bp1, Gm43966, Jazf1, Chn2, Prr15, 9130019P16Rik, Plekha8, Mturn, Gm28402, Pyurf, Lancl2, Vmn1r28, Herc3,
Thnsl2, Cd8b1, Smyd1, Immt, Gm44771, 0610030E20Rik, Gm45051, Rnf181, Vamp8, 1700003E16Rik, Wdr54, Mob1a, Bola3, Paip2b, Exoc6b, Gm44089, Gm28720, Gm43936, Nfu1, Gfpt1, ENSMUSG00000108227, Rab7, Nup210, Hdac11, Gm45217,
Slc25a26, Arl6ip5, Gm44045, Sumf1, Edem1, Mtmr14, Brk1, Tatdn2, Syn2, ENSMUSG00000097486, Tsen2, Zfand4, Gm44103, Marchf8, Gm44957, Zfp422, Cxcl12, Bms1, Zfp9, Phc1, Ptpn6, Cops7a, ENSMUSG00000065765, Zfp384, Ing4,
Gm44597, ENSMUSG00000030337, Ccnd2, Cracr2a, Tspan11, Klrb1b, Gm44511, Klrb1f, Magohb, Gm44958, Ybx3, Smim10l1, Gprc5a, Emp1, H4c16, Gm43969, Plekha5, Kcnj8, St8sia1, Etnk1, Kras, Gm15706, Med21, Gm44165, Cnot3,
ENSMUSG00000085039, Leng1, Gm15929, 9430041J12Rik, Hspbp1, Brsk1, Kmt5c, Il11, Isoc2a, Zfp579, Zfp580, Zim3, Zfp264, Zfp954, Gm44697, Zik1, Bbc3, Prkd2, Gng8, ENSMUSG00000108671, Pnma8b, Ppp5c, Sympk, Foxa3, Eml2,
Mir330, ENSMUSG00000089636, Polr1g, Zfp180, Zfp94, Zfp428, Ethe1, Zfp575, Grik5, B3gnt8, Ltbp4, Ttc9b, Zfp607a, Fbl, ENSMUSG00000109015, Eid2, Supt5, Nccrp1, Acp7, Spred3, Zfp27, Mir7668, Zfp568, Zfp260, Alkbh6,
ENSMUSG00000109467, Nphs1os, Lin37, Psenen, U2af1l4, Gm49396, Lsr, Fam187b, Uba2, Pepd, Cebpg, ENSMUSG00000108333, Gm45096, Gm35611, Cep89, Faap24, Nkg7, Zfp819, Lrrc4b, Josd2, Napsa, ENSMUSG00000109491, Pnkp, Med25, Prr12,
Rps11, Kash5, Lhb, ENSMUSG00000076036, Ppp1r15a, Fgf21, Dbp, Grin2d, Tph1, Saal1, Tsg101, Nav2, Htatip2, Ano5, Fancf, Gas2, ENSMUSG00000087834, Asb7, Lins1, 4833412C05Rik, Fam169b, Fam174b, ENSMUSG00000091890, Anpep, Unc45a,
Gm44851, Sec11a, 3110040N11Rik, Gm45845, Gm45016, Gm10160, Arnt2, Eed, E230029C05Rik, Ndufc2, Ints4, Clns1a, Rsf1os2, Acer3, Tsku, Gm15635, P2ry2, Stard10, Anapc15, Trim21, Cavin3, Gm45667, Taf10, Nrip3, ENSMUSG00000085945,
ENSMUSG00000109968, Plekha7, Gm44652, Gde1, ENSMUSG00000108979, Mosmo, ENSMUSG00000097343, Slc68a2, Cdr2, Prkcb, Tnrc6a, Arhgap17, Xpo6, Sbk1, Lat, Tufm, Mvp, Zfp553, Gm44729, Sephs2, Itgal, Bckdk, Prss36, Armc5, Rusf1,
Tial1, Gm32816, Sec23ip, Gm44672, 2310057M21Rik, Chst15, Gm10584, ENSMUSG00000109137, ENSMUSG00000108858, Fgfr2, Ctbp2, Edrf1, Dhx32, Fank1, Msx3, Caly, Ric8a, B4galnt4, Mir210, Tollip, Mob2, Lsp1, Tspan32, Tssc4, ENSMUSG00000076944,
LTO1, Bc1, Arhgef18, Zfp358, Mcoln1, Rprl3, Lrrc8e, Timm44, ENSMUSG00000087876, Cers4, Efnb2, ENSMUSG00000040467, Lig4, Ankrd10, Mir7238, Tubgcp3, 4931415C17Rik, Lamp1, Slc9d1, Dcun1d2, ENSMUSG00000107742, Cdc16, Gm16350, Gm10060, 6820431F20Rik,
Smim19, Slc20a2, Ap3m2, ENSMUSG00000054822, Htra4, 5430421F17Rik, Ash2l, Hgsnat, Gm45647, Gm45371, Gm8254, Gm16793, Fgf20, Micu3, Mir7666, B430010I23Rik, Stox2, Gm45554, Hand2, ENSMUSG00000110289, Mfap3l, ENSMUSG00000109930, Palld, Gm45445, Csgalnact1,
Gm10033, ENSMUSG00000111594, Zfp868, Atp13a1, Zfp866, Pbx4, Hapln4, Klhl26, Gm3336, Ifi30, ENSMUSG00000110575, Kcnn1, ENSMUSG00000020887, Mvb12a, Slc27a1, Niban3, Fcho1, Zfp617, Ap1m1, Large1, Ttc29, Anapc10, Abce1, Inpp4b, Clgn,
Tecr, Gm18001, Nacc1, Gcdh, Hook2, Fbxw9, A230103J11Rik, Wdr83, Wdr83os, Gpt2, Siah1a, ENSMUSG00000074178, N4bp1, ENSMUSG00000098434, Gm27168, Cnep1r1, Chd9, Gm45640, Crnde, Irx5, ENSMUSG00000110524, Setd6, Cnot1, 4930513N10Rik, Cmtm4,
Pdp2, Rrad, Gm33023, Elmo3, Ripor1, Ctcf, Nutf2, ENSMUSG00000110586, Dpep2nb, Nfatc3, Zfp90, Pdf, Hp, Dhodh, ENSMUSG00000090039, Fa2h, Wdr59, Gm22827, Vat1l, Wwox, Atmin, Cmip, Zdhhc7, A130014A01Rik, Cox4i1,
Emc8, Gm27021, Rnf166, Cbfa2t3, A530010L16Rik, Gm45894, Chmp1a, Spata33, Fanca, Tubb3, Afg3l1, Abcb10, Gm15775, Cog2, ENSMUSG00000090118, Sprtn, Exoc8, Sipa1l2, Gm10722, Gm11168, Gm10720, Gm10719, Gm10718, Gm10717, Gm17535,
Gm10715, Mir101c, Birc2, Cfap300, Cep57, Fam76b, Zfp26, Gm23008, Cdc37, Atg4d, Qtrt1, Gm16853, Swsap1, St14, St3gal4, 4930581F22Rik, Ddx25, Pus3, Tmem218, Robo3, Gm8543, Gm5055, ENSMUSG00000111504, Ubash3b, Thy1,
Nherf4, Nlrx1, Hmbs, Upk2, Gm47205, Arcn1, Cd3g, Mpzl3, Gm48840, Jaml, Dlat, Fdx1, Rdx, Acat1, Rab39a, Tmem266, Isl2, Pstpip1, Gm47175, Snupn, Rpp25, Csk, Sema7a, Arih1, Celf6,
Parp6, ENSMUSG00000111147, Rplp1, Anp32a, Map2k5, Rpl4, Zwilch, Igdcc4, Rasl12, Snx22, Herc1, Aph1b, ENSMUSG00000074232, Tpm1, C2cd4a, Vps13c, Anxa2, Adam10, Aldh1a2, Polr2m, Myzap, Gnb5, ENSMUSG00000111348, Slc17a5, Cd109,
Col12a1, Cox7a2, Ttk, ENSMUSG00000056031, Snx14, Morf4l1, Pls1, Armc8, Dbr1, Topbp1, ENSMUSG00000086296, Ppm1m, Dusp7, Gpr62, Rad54l2, Hemk1, Tusc2, Hyal2, Gm9917, Hyal3, Naa80, Mir7088, 4930447F24Rik, Gpx1, Usp19,
Ccdc51, Tma7, Dhx30, Elp6, Pth1r, Trank1, Bcl2a1c, Cmtm8, Gm4668, Rbms3, ENSMUSG00000097240, Scn5a, Scn11a, Ccr8, Higd1a, ENSMUSG00000111079, Snrk, 9530059O14Rik, Zfp445, Sacm1l, Lztfl1, Gripap1, Porcn, Atp6ap2, Usp9x,
Kdm6a, Rp2, Dock11, Akap17b, Nkrf, Rpl39, Xiap, Phf6, Hprt1, Mospd1, Htatsf1, Fmr1, ENSMUSG00000098736, Vma21, Cetn2, Nsdhl, Zfp275, Pdzd4, L1cam, Fam3a, F8, Fundc2, Mtcp1, Brcc3, Cmc4,
ENSMUSG00000048709, Rab39b, Gm25421, Tbl1x, Prrg1, Maged1, Efnb1, Dlg3, Hdac8, Abcb7, Pbdc1, P2ry10, Rpl36a, Prps1, Tro, Ribc1, Smc1a, Iqsec2, Kantr, Klf8, Map3k15, Txlng, Rab9, ENSMUSG00000086695, Asmt
